GO0019003 gdp binding
Rattus norvegicus, miEAA, miRWalk GO mature

microRNAs (5):
rno-miR-195-5p, rno-miR-15b-5p, rno-miR-322-5p, rno-miR-16-5p, rno-miR-214-3p
